Organism: Drosophila melanogaster
Source: FlyEnrichr library GO Biological Process 2018
Set type: genes annotated to a Gene Ontology biological process

Genes (137):
alien, Antp, Blimp-1, Brms1, C15, cas, CG1024, CG12071, CG12299, CG12605, CG13287, CG14220, CG1529, CG1602, CG1620, CG1965, CG2120, CG3815, CG42741, CG43347, CG4360, CG43689, CG45071, CG6843, CG7368,
CG7987, Clk, Coop, CREG, Cyp40, dar1, dlg1, dpn, drm, dsx, E(spl)mdelta-HLH, e(y)3, E2f1, E2f2, ebi, EcR, edl, erm, esc, escl, esg, eve, Fer3, foxo, ftz,
gcl, gro, gt, Gug, hb, HDAC1, HGTX, HHEX, hkb, HP1b, ind, Iswi, jing, Kdm4A, Kdm4B, klu, kni, Kr, l(2)gd1, l(3)mbt, lbe, Lim1, lin-52, lolal, lz,
mael, Maf1, Max, MBD-like, MEP-1, MESR4, mip40, mof, NC2alpha, NC2beta, Nelf-A, Nelf-E, net, Nf-YC, NfI, Noc2, Nulp1, nvy, Oamb, oc, odd, Optix, Ote, ovo, per,
pgc, ph-d, ph-p, pho, Phs, pros, pum, rhea, rhi, sens, Sin3A, Six4, slp1, Smr, sna, sob, spn-E, spt4, Spt5, stwl, Su(H), su(Hw), su(sable), Su(var)3-3, Su(z)2,
toe, Trl, tsh, Ubx, uri, ush, usp, wuc, zfh1, zfh2, Zif, zld

Gene set: MTA1-like
